Organism: Homo sapiens
Source: Harmonizome dataset HMDB Metabolites of Enzymes
Set type: metabolite
Association: protein-metabolite associations by manual literature curation
Measurement: association by literature curation

Genes (34):
- APOA1 (apolipoprotein A1)
- APOA4 (apolipoprotein A4)
- APOA5 (apolipoprotein A5)
- APOB (apolipoprotein B)
- APOC3 (apolipoprotein C3)
- APOE (apolipoprotein E)
- CD36 (CD36 molecule (CD36 blood group))
- CEL (carboxyl ester lipase)
- CES1 (carboxylesterase 1)
- CETP (cholesteryl ester transfer protein)
- CPT1A (carnitine palmitoyltransferase 1A)
- CPT1B (carnitine palmitoyltransferase 1B)
- CPT2 (carnitine palmitoyltransferase 2)
- DGAT1 (diacylglycerol O-acyltransferase 1)
- DGAT2 (diacylglycerol O-acyltransferase 2)
- LIPA (lipase A, lysosomal acid type)
- LIPC (lipase C, hepatic type)
- LIPE (lipase E, hormone sensitive type)
- LIPF (lipase F, gastric type)
- LIPG (lipase G, endothelial type)
- LPL (lipoprotein lipase)
- MGLL (monoglyceride lipase)
- MOGAT1 (monoacylglycerol O-acyltransferase 1)
- MOGAT2 (monoacylglycerol O-acyltransferase 2)
- MOGAT3 (monoacylglycerol O-acyltransferase 3)
- MTTP (microsomal triglyceride transfer protein)
- P4HB (prolyl 4-hydroxylase subunit beta)
- PLB1 (phospholipase B1)
- PNLIP (pancreatic lipase)
- PNLIPRP1 (pancreatic lipase related protein 1)
- PNLIPRP2 (pancreatic lipase related protein 2 (gene/pseudogene))
- PNPLA3 (patatin like domain 3, 1-acylglycerol-3-phosphate O-acyltransferase)
- PNPLA4 (patatin like domain 4, phospholipase and triacylglycerol lipase)
- SLC27A1 (solute carrier family 27 member 1)

Gene set: TG(20:3(5Z,8Z,11Z)/22:4(7Z,10Z,13Z,16Z)/20:3(5Z,8Z,11Z))
Link: http://www.hmdb.ca/metabolites/HMDB51247
